Transcription factor: ATF7 (activating transcription factor 7) (part 4 of 4)
Species: Homo sapiens
Database: UniBind robust binding sites
Method: ChIP-seq peaks with a well-placed motif match, within 1000 bases of a transcription start site; from most of the collection's experiments

Genes with a site, most supported first, continued:
ELP6, SMARCC1, MAP4, CDC25A, CAMP, ZNF589, PFKFB4, UCN2, P4HTM, LOC124909376, NDUFAF3, DALRD3, USP19, USP4, NICN1, ENSG00000283189, GMPPB, IP6K1, MIR5193, TRAIP, IFRD2, HYAL3, NAA80, AC096920.1, MAPKAPK3,
IQCF4P, ENSG00000285749, PARP3, ABHD14B, ACY1, ALAS1, NISCH, GNL3, PBRM1, SPCS1, SFMBT1, ENSG00000280417, RFT1, AC097015.1, CACNA1D, SELENOK, ENSG00000289063, TASOR, ARF4, ENSG00000272146, DENND6A, DENND6A-DT, DNASE1L3, ABHD6, PDHB,
ACOX2, FAM3D-AS1, CFAP20DC, ENSG00000243295, AC138057.1, THOC7, PRICKLE2, EOGT, ARL6IP5, MITF, MTCO3P47, SHQ1, ENSG00000271266, FAM86DP, LINC02018, ZNF717, GBE1, PPATP1, POU1F1, CGGBP1, C3orf38, ARL13B, PROS1, RIOX2, TBC1D23,
AC129803.1, NIT2, ADGRG7, TFG, SENP7, TRMT10C, MTND3P6, MTCO3P35, MTATP6P22, LINC01215, MYH15, DIMT1P1, PHLDB2, TMPRSS7, GCSAM, TBILA, BTLA, LINC02042, GTPBP8, AC074044.1, SPICE1, ENSG00000285943, SIDT1, ENSG00000239280, QTRT2,
CCDC191, AC092468.1, RNU5E-8P, ENSG00000243276, POGLUT1, TIMMDC1, ENSG00000272662, ADPRH, ENSG00000272967, PLA1A, COX17, GSK3B-DT, ENSG00000240774, NDUFB4, POLQ, RNU4-62P, RN7SL172P, HCLS1, GOLGB1, ENSG00000288868, EAF2, IQCB1, CASR, CSTA, KPNA1,
LOC107984000, PARP9, DTX3L, SEC22A, HACD2, ENSG00000239523, MIR6083, MUC13, HEG1, OSBPL11, SLC41A3, PLXNA1, TPRA1, MCM2, EEFSEC, RUVBL1, GATA2, ENSG00000244300, AC080005.1, RPN1, LOC124900558, RAB7A, COPG1, HMCES, AC137695.3,
ENSG00000249846, FAM86HP, AC130888.1, PIK3R4, ATP2C1, MIR5704, ENSG00000214301, CDV3, TOPBP1, ENSG00000291042, SRPRB, AC080128.2, STAG1, STAG1-DT, NCK1, NCK1-DT, ARMC8, CEP70, FAIM, PIK3CB, COPB2, COPB2-DT, RASA2, ATP1B3, ENSG00000242390,
PLS1, U2SURP, U2SURP-AS1, GAPDHP47, SLC9A9, AC093001.2, AC108751.4, WWTR1-AS1, COMMD2, RNF13, ENSG00000271711, LOC101928105, SIAH2, ENSG00000289005, ENSG00000289315, ENSG00000289885, TIPARP, ENSG00000240875, LEKR1, LINC02029, LINC00881, ENSG00000289409, AC092944.1, GFM1, IFT80,
SMC4, MIR16-2, MIR15B, NMD3, LINC02067, ZBBX, LINC01327, MYNN, SEC62, FHL1P1, RNU4-38P, PHC3, RPL22L1, ENSG00000240704, FNDC3B, ENSG00000236686, NAALADL2, AC008180.2, PIK3CA, PIK3CA-DT, ZNF639, MFN1, NDUFB5, MRPL47, ENSG00000288698,
USP13, RNU6-486P, ENSG00000241946, DNAJC19, SOX2-OT, ATP11B, ENSG00000240063, MCCC1, LAMP3, SNHG33, KLHL24, PARL, RPSAP31, ENSG00000283765, DVL3, LIPH, DGKG, ENSG00000283390, EIF4A2, AC112907.3, SNORA4, ST6GAL1, BCL6, ENSG00000289331, ENSG00000290021,
TP63, MB21D2, LOC102724877, ATP13A3, ENSG00000233058, FAM43A, XXYLT1-AS1, XXYLT1, UBXN7, RNF168, AC092933.2, PIGX, CEP19, SENP5, ENSG00000289446, NCBP2, NCBP2AS2, MELTF, AC128709.1, LOC105374308, AC128709.3, BDH1, LRCH3, AC055764.2, ZNF718,
ZNF141, ENSG00000251535, AC079140.6, ZNF721, ABCA11P, PIGG, SLC49A3, AC139887.1, CTBP1, CTBP1-DT, MAEA, UVSSA, POLN, HAUS3, ENSG00000290263, SH3BP2, ENSG00000249673, NOP14, HTT, DOK7, ENSG00000270090, ENSG00000245468, AFAP1, ENSG00000271057, ENSG00000249219,
WDR1, ENSG00000289865, ZNF518B, ENSG00000287154, CLNK, KLF17P2, MED28, MED28-DT, ENSG00000250039, DHX15, ATP5MGP3, ZCCHC4, LINC02353, ARAP2-AS1, TLR1, FAM114A1, MIR574, TMEM156, WDR19, ENSG00000249207, SMIM14, SMIM14-DT, UBE2K, ENSG00000271278, RHOH,
LINC02265, MIR4802, ENSG00000249216, GRXCR1, RN7SKP82, GUF1, RNU6-838P, SLAIN2, FRYL, OCIAD2, SNORA26, DANCR, MIR4449, SCFD2, ENSG00000250815, TMEM165, AASDH, ENSG00000269921, PAICS, PPAT, LINC02380, AC013724.1, MTCO3P27, LOC101927237, STAP1,
UGT2B10, UGT2A3, ENSG00000248763, UGT2B11-AS1, UTP3, DCK, SLC4A4, ANKRD17-DT, MTHFD2L, AC093677.2, EREG, AREG, AC025244.1, RCHY1, THAP6, G3BP2, USO1, NUP54, ENSG00000286074, SCARB2, FAM47E, ENSG00000234036, CCNG2, ENSG00000249072, FRAS1,
PAQR3, ENSG00000249307, HNRNPD, ENSG00000272677, HNRNPDL, SEC31A, THAP9, THAP9-AS1, LIN54, PLAC8, ABRAXAS1, ARHGAP24, MAPK10, RNU6-112P, PPM1K, PPM1K-DT, PYURF, PIGY, PIGY-DT, HERC3, NAP1L5, STPG2, EIF4E, DAPP1, LAMTOR3,
DNAJB14, H2AZ1, ENSG00000245322, NFKB1, AF213884.3, MANBA, UBE2D3, CISD2, ENSG00000250651, SLC9B1, CENPE, ENSG00000248740, CXXC4-AS1, ENSG00000252136, PPA2, ARHGEF38, ENSG00000250522, GSTCD, INTS12, TBCK, AIMP1, HADH, CYP2U1-AS1, RPL34, RPL34-DT,
OSTC, SEC24B, SEC24B-AS1, PLA2G12A, GAR1, GAR1-DT, RNU6-289P, FAM241A, ENSG00000243280, AP1AR, ENSG00000260526, NEUROG2, ANK2, ENSG00000223605, SNHG8, SNORA24, METTL14, METTL14-DT, SEC24D, ARLN, LINC02502, MAD2L1, ENSG00000250938, ANXA5, CCNA2,
BLTP1, SPRY1, MFSD8, ABHD18, SLC7A11, ELF2, NDUFC1, NAA15, RAB33B, RAB33B-AS1, ENSG00000250698, ENSG00000196951, IL15, USP38, USP38-DT, GAB1, SMARCA5, ENSG00000245112, OTUD4, SLC10A7, ENSG00000288998, PRMT9, NR3C2, RNA5SP168, LRBA,
RPS3A, AC107074.1, FBXW7, MIR4453HG, MIR4453, TMEM154, ARFIP1, TIGD4, FHDC1, MAP9, GUCY1A1, NAF1, RPL35AP12, APELA, MSMO1, CPE, ENSG00000270336, DDX60L, ENSG00000249623, RNU6-853P, ENSG00000251171, ENSG00000248739, LINC02174, SPATA4, LINC01098,
TEMN3-AS1, RN7SKP13, TENM3, ENSG00000250292, AC074194.1, ENSG00000249096, IRF2, IRF2-DT, AC099343.4, ENSG00000254233, CASP3, PRIMPOL, AC084871.1, MIR3945HG, ENSG00000289139, SNX25, CFAP97, LRP2BP, ANKRD37, PDLIM3, LOC105377603, LOC101930028, LINC01262, MLLT10P2, AHRR,
MRPL36, AC122710.2, LINC02226, MIR4458HG, AC091965.1, LOC100419318, ENSG00000248537, AC091838.1, MARCHF6, MARCHF6-DT, LINC02212, RNU6-429P, OTULIN, OTULIN-DT, LOC124900945, BASP1, BASP1-AS1, LOC646012, LOC100421308, AC010445.1, PURPL, LOC100533667, C5orf22, DROSHA, AC022447.2,
SUB1, TARS1, ENSG00000249572, C1QTNF3-AMACR, LOC100132524, DNAJC21, PRLR, NADK2, EGFLAM-AS1, TTC33, OXCT1, ENSG00000248668, RIMOC1, FBXO4, ENSG00000248873, ENSG00000250860, AC008945.2, ZBTB35, TUBAP14, HMGCS1, TMEM267, AC114956.3, NNT, ENSG00000248092, EMB,
ENSG00000271455, PARP8, ENSG00000289056, PELO-AS1, NDUFS4, AC034238.3, GPX8, MTREX, DHX29, ANKRD55-AS1, IL6ST, IL6ST-DT, AC008937.1, ACTBL2, SMIM15, ENSG00000251279, KIF2A, DIMT1, IPO11, RNF180, CWC27, LOC124900212, SREK1, AC025442.1, LOC105379003,
ENSG00000248884, LOC124900198, CENPH, ENSG00000280187, KGD4, AK6, RAD17, TAF9, TNPO1, ENSG00000288883, LINC01331, CERT1, POLK, AGGF1, ENSG00000285000, ENSG00000249372, SCAMP1, SCAMP1-AS1, MTX3, SERINC5, ZFYVE16, ENSG00000289317, ENSG00000251450, ZCCHC9, CKMT2-AS1,
ATG10, RPS23, ENSG00000205464, XRCC4, TMEM167A, RNU6-448P, COX7C, TMEM161B, TMEM161B-DT, MEF2C-AS2, MEF2C, MEF2C-AS1, CETN3, CETN3-AS1, POLR3G, MBLAC2, LYSMD3, ARRDC3-AS1, ENSG00000251356, ENSG00000287180, ARB2A, ARB2A-DT, MCTP1, GLRX, GGCTP1,
AC008592.2, CAST, RGMB, RGMB-AS1, CHD1, LOC100289230, ST8SIA4, ENSG00000289912, PAM, FER, ENSG00000249068, WDR36, AC008572.1, NREP, APC, SRP19, KCNN2, ENSG00000246316, PGGT1B, AC008494.3, LOC105379130, FEM1C, ATG12, AP3S1, ARL14EPL,
AC034236.3, COMMD10, ENSG00000271918, TNFAIP8, CEP120, ENSG00000249112, ZNF608, LINC02240, GRAMD2B, LOC124901189, AC063976.1, SLC22A4, RAD50, TH2LCRR, ENSG00000230612, CCNI2, AFF4, ZCCHC10, ENSG00000287054, HSPA4, ENSG00000279691, AC113410.4, AC010307.3, MIR1289-2, C5orf15,
TCF7, CDKL3, UBE2B, ENSG00000273345, AC005355.1, CAMLG, LOC107986453, TGFBI, VTRNA2-1, Vault-3, TRPC7, AC106791.2, PKD2L2, ENSG00000250159, FAM13B, ENSG00000246323, CDC23, KDM3B, ENSG00000242683, PAIP2, DNAJC18, CXXC5, CXXC5-AS1, AC008667.3, AC008667.4,
ENSG00000254363, CYSTM1, PFDN1, AC008438.2, ANKHD1, ANKHD1-DT, ANKHD1-EIF4EBP3, TMCO6, HARS2, HARS1, VTRNA1-1, ENSG00000292256, VTRNA1-2, VTRNA1-3, PCDHB18P, AC005618.1, DIAPH1, DELE1, RNF14, ARHGAP26, NR3C1, ENSG00000213488, RPL35AP17, ENSG00000239602, C5orf46,
ENSG00000249834, GRPEL2, ENSG00000285736, CD74, SYNPO-AS2, RBM22, DCTN4, IRGM, ZNF300, ZNF300P1, ANXA6, AC008641.1, CCDC69, MFAP3, FAM114A2, AC008625.1, CIR1P1, LARP1, FAXDC2, MRPL22, HAVCR2, MED7, GARIN3, CYFIP2, ADAM19,
CLINT1, LINC02227, AC091979.2, EBF1, LINC02202, PWWP2A, SLU7, CCNG1, ENSG00000254186, HMMR, NUDCD2, PANK3, SPDL1, DOCK2, LCP2, LINC01366, ENSG00000288615, LOC100128059, NPM1, MIR3912, ENSG00000213386, ENSG00000288737, AC008429.3, CPEB4, KIAA1191,
NOP16, HIGD2A, FAF2, PFN3, ENSG00000246334, ENSG00000279821, ENSG00000248996, DOK3, DDX41, B4GALT7, PROP1, N4BP3, NHP2, ENSG00000289726, CLK4, RUFY1, HNRNPH1, ENSG00000250999, MAML1, MGAT1, BTNL8, ENSG00000250900, AC008443.9, SNORD96A, RACK1,
TRIM52, ENSG00000248275, DUSP22, ENSG00000287265, AL357054.4, MIR4645, ENSG00000230438, SERPINB9, ENSG00000232999, ENSG00000271361, ENSG00000288612, ENSG00000288840, AL138831.2, ENSG00000288904, ECI2, AL136309.4, LYRM4-AS1, FARS2, LYRM4, NRN1, ENSG00000279368, SSR1, SLC35B3, ENSG00000238076, GCNT2P1,
PAK1IP1, C6orf52, NEDD9, AL022098.1, THAP12P5, AL022724.3, LOC100130357, GFOD1, SIRT5, RANBP9, MCUR1, DTNBP1, RNU6-1114P, DEK, MBOAT1, ENSG00000227803, CDKAL1, AL031767.1, SOX4, KIAA0319, C6orf62, RIPOR2, LOC105374981, ASS1P1, AL133268.3,
CMAHP, TRIM38, H4C1, H4C3, H2BC4, ENSG00000291336, H2BC5, ENSG00000289117, ENSG00000291338, ENSG00000216331, H3C6, H2AC9P, H3C9P, BTN2A1, RNU6-502P, HCG11, HMGN4, LOC105374988, ABT1, ZNF322, LINC00240, ENSG00000287966, H4C9, ENSG00000290032, AL021918.3,
LINC01012, GPR89P, H4C11, AL358933.1, ZSCAN16-AS1, ENSG00000176933, ZSCAN9, ZSCAN31, ENSG00000289467, ENSG00000290051, ZSCAN23, ENSG00000286819, Z98745.2, LINC00533, ENSG00000204709, OR2U2P, LINC01015, AL645939.5, ENSG00000270896, HLA-H, ENSG00000230521, ENSG00000227262, HLA-K, LOC124900227, HLA-L,
TRIM39, HCG18, LINC02569, ABCF1, ENSG00000290047, ATAT1, DHX16, DDR1, HCG27, AL662844.4, ENSG00000228432, HLA-B, AL671883.3, MICA, DDX39B, DDX39B-AS1, SNORD84, TNF, AIF1, CSNK2B, GPANK1, ABHD16A, CLIC1, VWA7, LSM2,
HSPA1A, HSPA1L, HSPA1B, ENSG00000289829, SNORD52, SNHG32, C2, EHMT2, FKBPL, GPSM3, HLA-DRB1, HLA-DQB1-AS1, HLA-DQB1, ENSG00000232080, HLA-DOB, TAP2, ENSG00000250264, PSMB8-AS1, PSMB8, PSMB9, LINC03219, ENSG00000289559, HLA-DOA, SLC39A7, RXRB,
HSD17B8, MIR219A1, RING1, ENSG00000288751, VPS52, RPS18, TAPBP, KIFC1, ENSG00000204194, CUTA, SYNGAP1, LINC00336, LEMD2, SMIM29, SMIM29-AS1, SNRPC, BLTP3A, ZNF76, PPARD, RPL10A, FKBP5, ARMC12, ENSG00000232909, BRPF3, ENSG00000246982,
SRSF3, MTCH1, FGD2, TBC1D22B, TMEM217, TMEM217B, ZFAND3, BTBD9, TREML2, ENSG00000278745, LINC01276, ENSG00000231102, TOMM6, USP49, MRPS10, UBR2, TBCC, RPL7L1, RRP36, CUL7, MRPL2, KLC4, SRF, CUL9, DNPH1,
MIR6780B, TJAP1, MAD2L1BP, MRPS18A, VEGFA, AL136131.3, LINC03040, SCIRT, SLC29A1, SLC35B2, NFKBIE, AARS2, ENPP4, AL035701.1, RCAN2, TNFRSF21, RN7SKP116, LOC100421158, CENPQ, MMUT, IL17A, EFHC1, PAQR8, SREK1IP1P2, FBXO9,
LOC128031835, GCLC, DST, BEND6, ENSG00000276576, KIAA1586, BAG2, ENSG00000226803, LINC00680, ENSG00000217067, COL19A1, OGFRL1, RIMS1, CDC50A, ENSG00000217488, ENSG00000285401, IRAK1BP1, LCAL1, AL359715.1, ENSG00000279022, AL122017.1, AL078599.2, TENT5A, LINC02542, ME1,
SNX14, SNHG5, SNORD50B, ZNF292, LOC124901355, ORC3, RARS2, CNR1, ENSG00000234426, RNGTT, ENSG00000280277, ENSG00000289931, PNRC1-DT, PM20D2, PM20D2-AS1, ENSG00000218730, BACH2, ENSG00000260271, MAP3K7, AL157378.1, ENSG00000220505, PNISR, ENSG00000228506, TSTD3P, R3HDM2P2,
PREP, ENSG00000286084, PRDM1, RTN4IP1, QRSL1, PDSS2, SEC63, AFG1L, SESN1, CEP57L1, SMPD2, PPIL6, ZBTB24, ZBTB24-DT, FIG4, AK9, ENSG00000286691, WASF1, CDC40, CDK19, SNORA40C, AMD1, REV3L, TRAF3IP2-AS1, TRAF3IP2,
FYN, FYN-DT, KRT18P65, LOC101927664, LINC02541, MROCKI, AL138830.1, DSE, TSPYL4, TSPYL1, ENSG00000244158, SLC35F1, ASF1A, MCM9, AL137009.1, MAN1A1, AL078600.1, SERINC1, PKIB, ENSG00000279114, LOC124901391, HEY2, TRMT11, LOC100287856, LAMA2,
L3MBTL3, TMEM200A, EPB41L2, AKAP7, ENSG00000200895, ENSG00000219532, LOC100421775, SLC18B1, TBPL1, LOC128092253, AL355881.1, LOC124901407, AHI1, AHI1-DT, PDE7B, MTFR2, MAP3K5, IFNGR1, ENSG00000220412, LINC02539, NHSL1, LOC124900217, LOC102723690, ENSG00000272446, TXLNB,
LINC01625, LOC100129554, ENSG00000288714, VTA1, NMBR, FUCA2, PLAGL1, SF3B5, UTRN, ENSG00000280184, ENSG00000187103, ENSG00000217824, UST, ENSG00000236591, ENSG00000219487, LOC124901426, AL031056.1, AL031056.2, TAB2, PPIL4, PCMT1, LRP11, ULBP2, ESR1, SYNE1,
SYNE1-AS1, RPL31P29, SCAF8, LOC100421330, TFB1M, AL355297.3, ARID1B, AL355297.2, MIR4466, SNX9, AL391863.2, SRP72P2, LINC02901, RSPH3, TAGAP-AS1, LOC124901449, ENSG00000276413, AL078604.4, WTAP, ACAT2, SOD2-OT1, SOD2, MRPL18, TCP1, AGPAT4,
LOC124901499, AL137005.1, RPS6KA2-IT1, ENSG00000291286, AL136099.1, ENSG00000226445, THBS2, RPL12P23, PDCD2, AC073957.1, AC091729.2, CHLSN, PSMG3, PSMG3-AS1, MAD1L1, SNX8, EIF3B, ENSG00000271163, AP5Z1, RNF216P1, ENSG00000235944, ENSG00000291099, RNU6-218P, AC004895.1, RAC1,
DAGLB, KDELR2, ENSG00000244167, MIOS, ENSG00000272894, UMAD1, ENSG00000283549, ENSG00000233264, COXFA4, AC007029.1, TMEM106B, TAS2R2, ANKMY2, BZW2, POLR1F, RPL21P75, ABCB5, IL6, SNHG26, KLHL7, ENSG00000230658, MALSU1, CCDC126, CBX3, HNRNPA2B1,
LINC02981, SKAP2, ENSG00000286478, HIBADH, TAX1BP1, TAX1BP1-AS1, FKBP14, AC007036.1, NEUROD6, LSM5, MIR550A2, MIR550B2, ENSG00000229358, RN7SL505P, NT5C3A, HERPUD2, HERPUD2-AS1, ENSG00000290087, ELMO1, GPR141BP, SFRP4, STARD3NL, TRGC2, TRGVB, ENSG00000231916,
TRGV9, TRGV5, TRG-AS1, TRGV3, CDK13, ENSG00000259826, MPLKIP, SUGCT, AC005160.1, INHBA, COA1, POLR2J4, ENSG00000273432, ENSG00000290872, LINC00957, ENSG00000285596, ENSG00000290758, NUDCD3, TMED4, AC004938.2, ZMIZ2, PPIA, FASTKD4, ENSG00000251378, ZPBP,
ENSG00000287521, AC020743.1, AC020743.2, SEC61G, SEC61G-DT, ZNF713, ENSG00000249773, LOC124901826, ZNF736, ZNF107, ZNF138, ZNF273, ERV3-1, ENSG00000289108, ASL, LOC100996437, TMEM248, SBDS, ENSG00000291153, PMS2P4, SBDSP1, POM121, AC211476.2, TRIM74, PMS2P7,
STAG3L3, TRIM50, BAZ1B, BUD23, DNAJC30, LIMK1, EIF4H, CLIP2, ENSG00000287815, GTF2IRD1, PMS2P2, STAG3L1, RHBDD2, STYXL1, MDH2, CCDC146, ENSG00000214439, ENSG00000291121, GSAP, ENSG00000273341, RPL13AP17, CD36, DMTF1, DMTF1-AS1, ABCB4,
SRI, AC003991.1, STEAP2, ENSG00000105793, ENSG00000280440, CLDN12, ENSG00000273299, AC002456.1, ANKIB1, KRIT1, ENSG00000285953, ENSG00000289027, GATAD1, PEX1, RBM48, AC000065.2, CDK6, CDK6-AS1, SAMD9, SAMD9L, VPS50, BET1, AC003092.1, SEM1, SDHAF3,
ASNS, CCZ1P1, LMTK2, BRI3, ZNF789, ZNF394, ZKSCAN5, ZBED8L, ZNF655, ENSG00000272647, ZSCAN25, ZKSCAN1, ZSCAN21, ZNF3, COPS6, AC073842.1, PVRIG, PMS2P1, ENSG00000272752, ENSG00000290682, PILRB, ZCWPW1, MEPCE, PPP1R35, PPP1R35-AS1,
AGFG2, GNB2, UFSP1, VGF, PLOD3, ZNHIT1, FIS1, RNU6-1104P, AZGP1P2, SH2B2, PMS2P12, PRKRIP1, POLR2J3-UPK3BL2, POLR2J3, RNU6-1136P, NAPEPLD, PMPCB, DNAJC2, PSMC2, ENSG00000235354, ORC5, ENSG00000242154, SYPL1, NAMPT, AC005050.3,
DUS4L, COG5, DUS4L-BCAP29, DLD, PNPLA8, LOC105375448, DOCK4, ZNF277, IFRD1, LOC128031837, ENSG00000288640, SAMTOR, MDFIC, CAV2-DT, ENSG00000004866, CFTR, CFTR-AS1, LSM8, AC004946.1, TSPAN12, NDUFA5, ASB15-AS1, SPAM1, ZNF800, IMPDH1,
RNU7-54P, CALU, IRF5, ENSG00000241102, TSPAN33, AHCYL2, ENSG00000238072, ZC3HC1, KLHDC10, CPA5, ENSG00000229858, H4P1, LINC-PINT, LOC729998, MIR3654, SLC35B4, AKR1B15, AC083862.2, MIR6509, WDR91, CNOT4, STMP1, AC091736.1, MTPN, ENSG00000289600,
RPS17P12, TRIM24, ZC3HAV1, LUC7L2, FMC1, FMC1-LUC7L2, AC083880.1, TBXAS1, TRBV12-1, TRBV14, ENSG00000244273, TRBJ2-7, ENSG00000290099, TRBC2, GSTK1, CASP2, ENSG00000231840, TPK1, CUL1, AC005229.4, EZH2, RNY4, ZNF767P, ZNF775-AS1, ENSG00000284048,
LOC728743, CDK5, SLC4A2, TMUB1, ABCF2, ABCF2-H2BK1, NUB1, WDR86, WDR86-AS1, RHEB, KMT2C, ACTR3B, ENSG00000289146, AC006348.1, CNPY1, AC009403.3, RNF32, RNF32-DT, DNAJB6, DYNC2I1, MIR7160, AC245164.2, LINC03021, ENSG00000288580, AGPAT5,
ENSG00000249898, FAM86B3P, PPP1R3B, ENSG00000248538, LINC03022, AC104964.2, RN7SL293P, FAM167A, AF131216.5, NEIL2, ENSG00000255144, LONRF1, RPL9P20, VPS37A, CNOT7, ASAH1, ENSG00000245281, AC124242.3, NAT1, LOC100128993, INTS10, ATP6V1B2, LINC03023, DOK2, CCAR2,
EGR3, TNFRSF10B, TNFRSF10B-AS1, TNFRSF10A, TNFRSF10A-DT, CHMP7, R3HCC1, LOXL2-AS1, ENTPD4, ENSG00000253535, MIR6876, KCTD9, CDCA2, BNIP3L, SDAD1P1, PTK2B, EPHX2, ESCO2, RNU6-1276P, ENSG00000253907, AC025871.2, FBXO16, FZD3, INTS9, HMBOX1,
RPL17P33, ENSG00000254086, LEPROTL1, ENSG00000289334, DCTN6, DCTN6-DT, AC026979.4, RNU5A-3P, UBXN8, PPP2CB, WRN, PURG, MAK16, BUD31P1, AC091182.2, AC137579.1, ENSG00000233170, PLPBP, ENSG00000280064, FGFR1, TACC1, PLEKHA2, ENSG00000289853, GOLGA7, GINS4,
AC009630.2, GPAT4, ENSG00000253133, KAT6A, POLB, CHRNA6, THAP1, ENSG00000286837, FNTA, POMK, ENSG00000290028, ENSG00000253330, LOC101929268, ENSG00000254687, ATP6V1H, RGS20, MRPL15, XKR4-AS1, CHCHD7, PLAG1, LINC00968, ENSG00000287301, RAB2A, ENSG00000251396, AC091173.1,
ENSG00000254119, YTHDF3, ENSG00000270673, ENSG00000253894, BHLHE22, BHLHE22-AS1, LOC105375878, LINC01299, ARMC1, AC084082.1, VCPIP1, C8orf44-SGK3, CSPP1, COPS5, LINC01603, NCOA2, LACTB2, XKR9, ENSG00000285579, ENSG00000253124, RPL7, STAU2, UBE2W, ENSG00000258677, ENSG00000286113,
LY96, LOC105375903, HNF4G, PEX2, ENSG00000288756, ZC2HC1A, ENSG00000286675, AC009686.1, LOC105375924, ENSG00000254014, IMPA1, LRRCC1, AC011773.1, E2F5, CA13, ENSG00000258256, PARAIL, RIPK2, ENSG00000275103, OSGIN2, NBN, DECR1, LOC105375635, OTUD6B, OTUD6B-AS1,
LOC105375638, TRIQK, RBM12B, RBM12B-DT, RBM12B-AS1, PDP1, MIR378D2HG, MIR378D2, GEM, RAD54B, DPY19L4, INTS8, NDUFAF6, CFAP418, UQCRB, UQCRB-AS1, MTERF3, PTDSS1, MTDH, AP002982.2, POP1, RIDA, POLR2K, SPAG1, RNF19A,
GAPDHP62, RNU4-83P, ENSG00000253395, ZNF706, NCALD, RRM2B, ENSG00000246263, ODF1, KLF10, LOC101927245, ENSG00000253669, CTHRC1, ZFPM2, OXR1, AP000428.1, EIF3E, EMC2, SYBU, ENSG00000253434, UTP23, ENSG00000225885, SAMD12, ENSG00000281641, TNFRSF11B, MAL2,
CCN3, ENPP2, TAF2, AP005717.2, MTBP, MRPL13, ENSG00000250290, AC108136.1, DERL1, TBC1D31, ATAD2, ENSG00000250727, NDUFB9, TATDN1, LINC00964, LOC105375743, TRIB1, LINC00861, SOD1P3, PCAT2, PVT1, MIR1204, MIR1207, MIR5194, PHF20L1,
ENSG00000271048, LOC101927845, ZYXP1, CHRAC1, SLC45A4, ENSG00000289477, JRK, ENSG00000253196, LY6E, ENSG00000247317, ENSG00000291308, GLI4, TOP1MT, ZC3H3, RN7SKP175, AC067930.8, ENSG00000181135, PARP10, SPATC1, SHARPIN, MAF1, HSF1, BOP1, C8orf82, ZNF34,
RPL8, MIR6850, AF235103.3, ZNF252P-AS1, ZNF252P, AL449043.1, RN7SL592P, RFX3, ENSG00000232104, ENSG00000288963, SPATA6L, RCL1, PDCD1LG2, RANBP6, LINC02851, AL354707.1, NFIB-AS1, ZDHHC21, FREM1, AL512643.2, ENSG00000234297, PLIN2, FOCAD, HACD4, AL353732.1,
AL451137.2, IFT74, IFT74-AS1, C9orf72, TOPORS, TZMP1, ENSG00000288684, ENSG00000236796, ASS1P12, SMU1, TRBV24OR9-2, UBAP2, RN7SKP114, ENSG00000288949, DCTN3, SIGMAR1, GLULP4, DNAJB5, DNAJB5-DT, SPATA31G1, VCP, PIGO, PIGO-AS1, MIR4667, CREB3,
TLN1, MIR6853, AL133410.2, SPAG8, GNE, ENSG00000215283, MIR4540, PAX5, ENSG00000232920, AL512604.3, EBLN3P, ZBTB5, AL513165.1, TOMM5, ENSG00000256966, ENSG00000233111, TRMT10B, ENSG00000232454, ENSG00000229273, GLIDR, ENSG00000283246, ENSG00000274680, MYO5BP2, ENSG00000232815, AL627230.1,
FAM27B, LINC01506, SMC5, ENSG00000268364, ZFAND5, ENSG00000288865, LOC101927234, RNU6-445P, C9orf40, ENSG00000203321, NMRK1, OSTF1, TLE4, HNRNPK, RMI1, AGTPBP1, ISCA1, AL353752.2, ENSG00000232743, SEMA4D, ENSG00000231799, LOC101927847, SYK, ENSG00000289123, ROR2,
SPTLC1, IARS1, BICD2, MIRLET7D, ENSG00000282886, SLC71A2, PCAT7, ENSG00000158169, AL161729.2, ZNF367, PRXL2C, ZNF510, ZNF782, SLC71A3P, TMOD1, ANP32B, NANS, SEC61B, ALG2, ENSG00000277465, AL359710.1, NR4A3, AL358937.1, DPPA3P10, ZNF189,
MRPL50, ALDOB, RNF20, PGAP4, AL390962.1, OR13C5, OR13C2, NIPSNAP3A, NIPSNAP3B, FSD1L, FKTN, FKTN-AS1, TAL2, RAD23B, GNG10, PTBP3, HSDL2, PRPF4, CDC26, POLE3, C9orf43, RGS3, AKNA, AL138895.1, WHRN,
ATP6V1G1, TNFSF8, DELEC1, LOC107987014, TRIM32, ASTN2, LOC102724929, CDK5RAP2, PSMD5, C5, CNTRL, RAB14, GSN, NDUFA8, MORN5, AL359636.1, AL359636.2, RC3H2, RABGAP1, ENSG00000286718, NEK6, ENSG00000236643, NR6A1, OLFML2A, RPL35,
ARPC5L, ENSG00000289285, PPP6C, RABEPK, ENSG00000288995, LRSAM1, RPL12, SH2D3C, FPGS, ST6GALNAC6, ST6GALNAC6-1, PIP5KL1, NAIF1, AL360268.1, URM1, SPTAN1, LOC101929270, SET, PKN3, ENDOG, NUP188, DOLK, SH3GLB2, CRAT, PTPA,
LOC124900275, LOC105376292, TOR1B, AL136141.1, GPR107, ENSG00000289226, FUBP3, ABL1, NUP214, AL157938.4, PLPP7, ENSG00000289000, PRRC2B, RAPGEF1, MED27, SETX, BARHL1, GTF3C4, DDX31, TSC1, MIR548AW, ADAMTS13, CACFD1, LOC105376314, MRPS2,
PIERCE1, LINC02846, CARD9, ENSG00000289701, TMEM141, ENSG00000272896, RABL6, FBXW5, C8G, MAN1B1-DT, GRIN1, SSNA1, ANAPC2, TMEM203, NDOR1, RNF208, GTPBP6, CRLF2, IL3RA, ENSG00000289620, ASS1P4, HCCS, HCCS-DT, GEMIN8, MOSPD2,
FANCB, ZRSR2, RPL12P49, SCML1, CDKL5, PPEF1, PDHA1, RPS6KA3, ACOT9, ENSG00000289472, SNRPEP9, POLA1, EEF1B2P3, GK, ENSG00000277876, DMD, DYNLT3, RPGR, TSPAN7, CXorf38, MED14, ENSG00000234636, DDX3X, PPP1R2C, MAOA,
KDM6A, KRABD4, ZNF674-AS1, ZNF674, ENSG00000270499, UBA1, CDK16, ENSG00000235636, CFP, ENSG00000283743, ZNF81, ZNF630, AC244636.3, PORCN, PORCN-DT, EBP, ENSG00000286268, AC231533.1, HDAC6, SLC35A2, OTUD5, ENSG00000288908, GRIPAP1, TFE3, GPKOW,
ENSG00000289245, ENSG00000279422, PLP2, PRICKLE3, PPP1R3F, ENSG00000290184, MAGED1, LOC100420089, FAM156A, KDM5C, TSR2, USP51, ENSG00000288739, NBDY, FAAH2, ZXDB, ZXDA, LAS1L, HEPH, PJA1, FOXO4, LOC107985688, OGT, RPS4X, HDAC8,
ENSG00000285547, CHIC1, MAP2K4P1, XIST, ENSG00000278039, PBDC1, ATRX, COX7B, PGK1, ATP7A, ENSG00000248503, CYSLTR1, P2RY10, ITM2A, SH3BGRL, HMGN5, POF1B, ENSG00000226081, DIAPH2, CENPI, BTK, RPL36A, RPL36A-HNRNPH2, ARMCX3, RNU6-587P,
ZMAT1, AL035427.1, AL035427.2, BEX4, RADX, TSC22D3, NXT2, ENSG00000220541, PLS3, ASS1P5, RPL12P43, WDR44, DOCK11, UBE2A, NKRF, ENSG00000289864, RPL39, LOC107985694, UPF3B, NKAP, ENSG00000282933, RHOXF1-AS1, ENSG00000101883, NKAPP1, PFDN4P3,
LAMP2, CUL4B, THOC2, XIAP, ENSG00000237025, ZDHHC9, AIFM1, AL139234.1, SLC25A14, FIRRE, STK26, MOSPD1, ZNF449, ZNF75D, HTATSF1, SNORD61, ARHGAP4, AC245140.1, RPL10, AC245140.2, PLXNA3, VBP1, ELOCP24, IL9R, RNU6-1334P
